Organism: Homo sapiens
Source: Harmonizome dataset GO Biological Process Annotations 2023
Set type: biological process
Association: gene-biological process associations from curated gene annotations
Measurement: association by literature curation

Genes (9):
SLC25A19, DCK, NT5C3A, SLC19A3, CTPS2, TYMP, ENPP3, ERH, SLC19A2

Set: pyrimidine-containing compound metabolic process
The chemical reactions and pathways involving a pyrimidine-containing compound, i.e. any compound that contains pyrimidine or a formal derivative thereof. (Gene Ontology, GO_0072527)
Link: http://amigo.geneontology.org/amigo/term/GO_0072527
